PMC6107379 F1
Homo sapiens, Enrichr library PFOCR Pathways 2023

Study: PMC6107379
Set type: genes read from a pathway figure of a published paper
Resource: https://pfocr.wikipathways.org/

Genes (9):
BRAF, CBL, CS, GRB2, KRAS, NF1, SHOC2, SOS1, SPRED1
